Organism: Homo sapiens
Source: Harmonizome dataset DISEASES Text-mining Gene-Disease Association Evidence Scores
Set type: disease
Association: gene-disease associations from automated text-mining of biomedical literature
Measurement: association by text-mining

Genes (95):
- ATP2C1 (ATPase secretory pathway Ca2+ transporting 1)
- ACE (angiotensin I converting enzyme)
- CTF1 (cardiotrophin 1)
- NPPA (natriuretic peptide A)
- PARM1 (prostate androgen-regulated mucin-like protein 1)
- RGS18 (regulator of G protein signaling 18)
- MMP1 (matrix metallopeptidase 1)
- NR3C2 (nuclear receptor subfamily 3 group C member 2)
- NPPB (natriuretic peptide B)
- TBX18 (T-box transcription factor 18)
- TBCD (tubulin folding cofactor D)
- APEH (acylaminoacyl-peptide hydrolase)
- HTN3 (histatin 3)
- MMP14 (matrix metallopeptidase 14)
- REN (renin)
- TCF21 (transcription factor 21)
- CPM (carboxypeptidase M)
- KNG1 (kininogen 1)
- PDP1 (pyruvate dehydrogenase phosphatase catalytic subunit 1)
- ADRA2C (adrenoceptor alpha 2C)
- NCBP1 (nuclear cap binding protein subunit 1)
- FBXO32 (F-box protein 32)
- AGT (angiotensinogen)
- NPR1 (natriuretic peptide receptor 1)
- THBS4 (thrombospondin 4)
- SUMF1 (sulfatase modifying factor 1)
- CORIN (corin, serine peptidase)
- TIMP1 (TIMP metallopeptidase inhibitor 1)
- DCT (dopachrome tautomerase)
- FADS2 (fatty acid desaturase 2)
- PATE1 (prostate and testis expressed 1)
- DNM1 (dynamin 1)
- MLC1 (modulator of VRAC current 1)
- BMP1 (bone morphogenetic protein 1)
- FBLN1 (fibulin 1)
- MMP9 (matrix metallopeptidase 9)
- GATA4 (GATA binding protein 4)
- ACR (acrosin)
- RING1 (ring finger protein 1)
- ADRA2A (adrenoceptor alpha 2A)
- CCL2 (C-C motif chemokine ligand 2)
- ELP1 (elongator acetyltransferase complex subunit 1)
- CAMK2B (calcium/calmodulin dependent protein kinase II beta)
- AOC2 (amine oxidase copper containing 2)
- LIFR (LIF receptor subunit alpha)
- ETV3 (ETS variant transcription factor 3)
- CDK11A (cyclin dependent kinase 11A)
- MYEF2 (myelin expression factor 2)
- PPARA (peroxisome proliferator activated receptor alpha)
- CYP11B2 (cytochrome P450 family 11 subfamily B member 2)
- OR10A4 (olfactory receptor family 10 subfamily A member 4)
- CTH (cystathionine gamma-lyase)
- IL6 (interleukin 6)
- MMP2 (matrix metallopeptidase 2)
- TARS1 (threonyl-tRNA synthetase 1)
- APLNR (apelin receptor)
- TGFB1 (transforming growth factor beta 1)
- SPP1 (secreted phosphoprotein 1)
- SLC8A1 (solute carrier family 8 member A1)
- SRSF2 (serine and arginine rich splicing factor 2)
- SMAD3 (SMAD family member 3)
- WIPF2 (WAS/WASL interacting protein family member 2)
- TIMP4 (TIMP metallopeptidase inhibitor 4)
- CHRM3 (cholinergic receptor muscarinic 3)
- ADRB1 (adrenoceptor beta 1)
- ATG16L1 (autophagy related 16 like 1)
- GNB3 (G protein subunit beta 3)
- TNC (tenascin C)
- IGLV2-14 (immunoglobulin lambda variable 2-14)
- BANF1 (barrier to autointegration nuclear assembly factor 1)
- SOCS1 (suppressor of cytokine signaling 1)
- KAT2B (lysine acetyltransferase 2B)
- EFS (embryonal Fyn-associated substrate)
- CRP (C-reactive protein)
- GHSR (growth hormone secretagogue receptor)
- GPER1 (G protein-coupled estrogen receptor 1)
- ADCY2 (adenylate cyclase 2)
- RAC3 (Rac family small GTPase 3)
- CAMK2G (calcium/calmodulin dependent protein kinase II gamma)
- HDAC6 (histone deacetylase 6)
- RAC1 (Rac family small GTPase 1)
- TCN2 (transcobalamin 2)
- ERN1 (endoplasmic reticulum to nucleus signaling 1)
- FOS (Fos proto-oncogene, AP-1 transcription factor subunit)
- CCN2 (cellular communication network factor 2)
- ADORA1 (adenosine A1 receptor)
- ATF6 (activating transcription factor 6)
- CALM3 (calmodulin 3)
- CALM2 (calmodulin 2)
- TWNK (twinkle mtDNA helicase)
- MAPK9 (mitogen-activated protein kinase 9)
- ESR2 (estrogen receptor 2)
- CALM1 (calmodulin 1)
- AOC3 (amine oxidase copper containing 3)
- FUT2 (fucosyltransferase 2 (H blood group))

Gene list: hypertensive heart disease
A heart disease that is caused by high blood presure. (Human Disease Ontology, DOID_11516)
